# mesenteric artery

Organism: Homo sapiens
Source: Harmonizome dataset TISSUES Text-mining Tissue Protein Expression Evidence Scores
Set type: tissue
Association: protein-tissue associations from automated text-mining of biomedical literature
Measurement: association by text-mining

Either of two arteries arising from the aorta and passing between the two layers of the mesentery to the intestine. 1. One that arises just above the bifurcation of the abdominal aorta into the common iliac arteries and supplies the left half of the transverse colon, the descending colon, the sigmoid colon, and most of the rectum - called also inferior mesenteric artery. 2. A large artery that arises from the aorta just below the celiac artery at the level of the first lumbar vertebra and supplies the greater part of the small intestine, the cecum, the ascending colon, and the right half of the transverse colon - called also superior mesenteric artery. (BRENDA Tissue and Enzyme Source Ontology, BTO_0000779)

Genes (358):
NOS3 EDN1 CALCA SOD2 KNG1 MPO CSN3 ACE GUCY2C NPR1 EDNRA NPY REN CAT AAAS INS ADM TAC1 SELP TRPV1 MYLK GCG TRPC1 ICAM1 TRPC6
TBXA2R DNAH8 TRPV4 ALB PTGIR KCNN3 NPPA PPP1R12A ADRA1B KCNQ4 ADRA1A KCNMA1 AVP TNF RAMP1 KCNQ5 GJA4 CYP11B2 PPP1R14A HMOX1 DECR1 CTSD P2RX1 EPHX2 PTGS2
EDN3 GJA1 KCNJ8 PTGS1 TRPC3 NOS2 PGF GJA5 CNR1 F2RL1 IL6 DHX9 SST KCNG3 KCNA5 AGTR1 VIP NGF RBM46 P2RY2 KCNA2 DAPK3 GOT2 BET1 CALM3
CALM2 CALM1 TH AKT1 CALCRL FAAH NOX1 KCNAB1 NOX4 MAPK3 ADRA1D CACNA1G PLAT FKBP14 MYLK3 EDNRB HBEGF ADCY2 PNMA1 SLC8A1 CASP3 RNF24 CAV1 PYY IL1B
BATF2 PPARG DBH AOC2 CYP2J2 SOD3 GOT1 RXFP1 CGA MMP2 ZFP28 MME GPX1 TBXAS1 MYL12A KCNQ1 DDAH2 CCK ITPR1 CTH KCNAB2 AGT CRP ROCK2 ARG2
APOLD1 ADO GPX5 GPX4 KCNA6 CSN1S1 PTGDS NOS1 KCNN4 TRPC5 GRP ITPR3 RYR1 SERPINC1 GPRC6A LEP PLA2G1B SELE DNTT NFATC3 KCNA1 CACNA1H CYP20A1 CMA1 NTS
RYR3 MLX AOC3 PTGIS HDX ATP5F1D ZNF135 SLC25A16 VWF NPS ROCK1P1 IL10 PIK3C2A SRC KCNB2 F3 KCNA4 YME1L1 F2 ADA ARHGEF12 P2RY6 JUN MGAM KCNC2
VCAM1 NT5E ROCK1 CNGA2 KCNK13 GLP2R HSD11B2 AMY2A MAOA KCNA7 APOE SMPD3 MBTPS1 RLN2 CAMK2N2 CUL5 TRPC4 HRH1 GJC1 HIF3A SMS HAS1 GPER1 CCL2 BAZ2A
P2RY11 PPAN-P2RY11 UTS2 RIN2 DTNA AMBP BAX MID1 KCNJ12 ABCC8 GSTO2 SLMAP HDC KCNQ2 NETO2 CYBA ALPG ACKR5 ALPL ALPP GCH1 GUSB PPARA CNN3 NCBP3
AIRE GPR83 SMPD2 PROS1 GRK2 ADM2 KCNMB1 PPP2R3A PTPN1 CBS RDH11 SLC75A1 ITLN1 ANXA3 MTO1 CASR CC2D1A CAND2 COMT PTGER1 IMPA1 CNGA1 CXXC1 FN1 DDAH1
WNK3 TRPM4 LRP5 SDHAF2 DRD3 PCLAF ESAM WNK4 KCNJ2 ACOT7 PDE3B SCUBE1 ECE1 LBP CNOT2 NCOA1 PAF1 HSF4 ADAR TRA2B NAGA TNFRSF1B FOS F8 CNGA4
SCPEP1 SELPLG BDKRB1 PDE3A TRIO GIP MMP9 PNMA2 GHRL FBXO2 RLN1 NPPC ACP3 KRT20 XDH TAS1R1 DCXR KPNA2 PGLS IKZF3 GIPC1 UPK2 USH2A NDUFS3 BAK1
MUC7 TARP EXTL3 SMUG1 APP ACTA2 TAPBP ENTPD2 CRHR1 HGS CPN1 GZMM COL3A1 NR1H3 SDHD CHL1 PDSS1 SDHB F7 CRHR2 LBR LARS1 LRRC4C ZFYVE1 ZDHHC23
ILK RPE CPA3 SLC5A11 PPY PXDN BCL2L1 CASP9 SERPING1 IGLL1 MYO1A HMGB1 RCHY1 CXCL1 GPI TGFBR1 CEP290 UCN ACAP3 NFE2L2 LCA10 ITGAM GGT1 EEF2K HES2
MCM8 CASP6 P2RX2 ODC1 DUOXA1 GGT2P C5AR1 SFTPD
